Gene list: LINC02120
Species: Homo sapiens
Database: Enrichr library lncHUB lncRNA Co-Expression
Set type: genes whose expression correlates most with the named gene across public RNA-seq samples
Resource: https://amp.pharm.mssm.edu/lnchub/

Genes (100):
- GDF15 (growth differentiation factor 15)
- ZNF350 (zinc finger protein 350)
- TTC6 (tetratricopeptide repeat domain 6)
- NEDD4L (NEDD4 like E3 ubiquitin protein ligase)
- ALOX15B (arachidonate 15-lipoxygenase type B)
- TUT7 (terminal uridylyl transferase 7)
- CAMKK2 (calcium/calmodulin dependent protein kinase kinase 2)
- RNF41 (ring finger protein 41)
- TSPAN1 (tetraspanin 1)
- TRPM8 (transient receptor potential cation channel subfamily M member 8)
- PDE11A (phosphodiesterase 11A)
- BHLHA15 (basic helix-loop-helix family member a15)
- PDLIM5 (PDZ and LIM domain 5)
- ACACA (acetyl-CoA carboxylase alpha)
- RAX (retina and anterior neural fold homeobox)
- SIM2 (SIM bHLH transcription factor 2)
- POTEH (POTE ankyrin domain family member H)
- STEAP2 (STEAP2 metalloreductase)
- PAK1IP1 (PAK1 interacting protein 1)
- CREB3L4 (cAMP responsive element binding protein 3 like 4)
- OR52I2 (olfactory receptor family 52 subfamily I member 2)
- TBPL1 (TATA-box binding protein like 1)
- TBL1Y (transducin beta like 1 Y-linked)
- TRPV6 (transient receptor potential cation channel subfamily V member 6)
- PRR16 (proline rich 16)
- CHRNA2 (cholinergic receptor nicotinic alpha 2 subunit)
- LCLAT1 (lysocardiolipin acyltransferase 1)
- ARHGAP28 (Rho GTPase activating protein 28)
- USP9Y (ubiquitin specific peptidase 9 Y-linked)
- LRRC9 (leucine rich repeat containing 9)
- TRIM36 (tripartite motif containing 36)
- OR51L1 (olfactory receptor family 51 subfamily L member 1)
- POTEM (POTE ankyrin domain family member M)
- HLCS (holocarboxylase synthetase)
- SLC45A3 (solute carrier family 45 member 3)
- RLN2 (relaxin 2)
- STEAP1 (STEAP family member 1)
- MESP1 (mesoderm posterior bHLH transcription factor 1)
- NUDT4 (nudix hydrolase 4)
- OR52I1 (olfactory receptor family 52 subfamily I member 1)
- NPY (neuropeptide Y)
- NCAPD3 (non-SMC condensin II complex subunit D3)
- TRPM4 (transient receptor potential cation channel subfamily M member 4)
- PLPP6 (phospholipid phosphatase 6)
- HOXB13 (homeobox B13)
- RCAN3 (regulator of calcineurin 3)
- NAAA (N-acylethanolamine acid amidase)
- ADRB1 (adrenoceptor beta 1)
- YIPF1 (Yip1 domain family member 1)
- PCNX4 (pecanex 4)
- GABRG3 (gamma-aminobutyric acid type A receptor subunit gamma3)
- ABCC4 (ATP binding cassette subfamily C member 4 (PEL blood group))
- EPHA6 (EPH receptor A6)
- CCDC169 (coiled-coil domain containing 169)
- RDH11 (retinol dehydrogenase 11)
- RLN1 (relaxin 1)
- SORD (sorbitol dehydrogenase)
- PAOX (polyamine oxidase)
- MEAF6 (MYST/Esa1 associated factor 6)
- GNMT (glycine N-methyltransferase)
- NPR3 (natriuretic peptide receptor 3)
- OR51S1 (olfactory receptor family 51 subfamily S member 1)
- MTARC1 (mitochondrial amidoxime reducing component 1)
- SMS (spermine synthase)
- MON1B (MON1 vesicular trafficking associated B)
- LMAN1L (lectin, mannose binding 1 like)
- KLK4 (kallikrein related peptidase 4)
- DEFB121 (defensin beta 121)
- TMPRSS2 (transmembrane serine protease 2)
- MALT1 (MALT1 paracaspase)
- DHRS7 (dehydrogenase/reductase 7)
- ALDH1A3 (aldehyde dehydrogenase 1 family member A3)
- SLC15A2 (solute carrier family 15 member 2)
- OR51C1 (olfactory receptor family 51 subfamily C member 1)
- TRIM68 (tripartite motif containing 68)
- OR51E2 (olfactory receptor family 51 subfamily E member 2)
- VGLL3 (vestigial like family member 3)
- KLK3 (kallikrein related peptidase 3)
- ZNF613 (zinc finger protein 613)
- NWD1 (NACHT and WD repeat domain containing 1)
- BANK1 (B cell scaffold protein with ankyrin repeats 1)
- LRATD1 (LRAT domain containing 1)
- CENPN (centromere protein N)
- SPDEF (SAM pointed domain containing ETS transcription factor)
- FAM3B (FAM3 metabolism regulating signaling molecule B)
- SLC30A4 (solute carrier family 30 member 4)
- RPS6KC1 (ribosomal protein S6 kinase C1)
- ACP3 (acid phosphatase 3)
- ARHGEF26 (Rho guanine nucleotide exchange factor 26)
- SLC2A12 (solute carrier family 2 member 12)
- CPNE4 (copine 4)
- PPP3CA (protein phosphatase 3 catalytic subunit alpha)
- OR51T1 (olfactory receptor family 51 subfamily T member 1)
- OR51A7 (olfactory receptor family 51 subfamily A member 7)
- CPLX3 (complexin 3)
- NKX3-1 (NK3 homeobox 1)
- ADPRM (ADP-ribose/CDP-alcohol diphosphatase, manganese dependent)
- NLRP8 (NLR family pyrin domain containing 8)
- H2AJ (H2A.J histone)
- TMEFF2 (transmembrane protein with EGF like and two follistatin like domains 2)
